Pwp2p-containing subcomplex of 90S preribosome
Saccharomyces cerevisiae S288C, Gene Ontology annotations

A protein complex that forms a subcomplex of the 90S preribosome and can interact directly with the 5' External Transcribed Spacer (ETS) of the full length pre-rRNA transcript. In S. cerevisiae, it sediments at 25-30 S and is composed of Pwp2p, Dip2p, Utp21p, Utp13p, Utp18p, and Utp6p.

Identifier: GO:0034388
Synonyms: 25-30 S subcomplex of 90S preribosome; UTP-B complex
Parent terms: is a nuclear protein-containing complex; part of nucleolus; part of 90S preribosome
Aspect: cellular component
Evidence codes: IBA biological aspect of ancestor; IDA direct assay; IPI physical interaction

Genes annotated directly (6):
- DIP2 (snoRNA-binding rRNA-processing protein DIP2): part of, IDA PMID:15231838; IDA PMID:17515605; IPI PMID:25501974; IBA
- PWP2 (snoRNA-binding rRNA-processing protein PWP2): part of, IDA PMID:15231838; IDA PMID:17515605; IPI PMID:25501974; IBA
- UTP13 (U3 snoRNA-associated protein UTP13): part of, IDA PMID:15231838; IDA PMID:17515605; IPI PMID:25501974
- UTP18 (Utp18p): part of, IDA PMID:15231838; IDA PMID:17515605; IPI PMID:25501974; IBA
- UTP21 (rRNA-processing protein UTP21): part of, IDA PMID:15231838; IDA PMID:17515605; IPI PMID:25501974; IBA
- UTP6 (snoRNA-binding rRNA-processing protein UTP6): part of, IDA PMID:15231838; IDA PMID:17515605; IPI PMID:25501974; IBA
